Organism: Homo sapiens
Source: miEAA, miRWalk GO mature

microRNAs (6):
hsa-miR-149-5p, hsa-miR-24-3p, hsa-miR-192-5p, hsa-miR-375-3p, hsa-miR-215-5p, hsa-miR-9-5p

microRNA set: GO0000030 mannosyltransferase activity
